Organism: Homo sapiens
Source: Probes & Drugs

Targets (11):
- NPC1 (NPC intracellular cholesterol transporter 1): biochemical pActivity 5.4
- MEN1 (menin 1): biochemical pActivity 4.85
- RAB9A (RAB9A, member RAS oncogene family): biochemical pActivity 5.9
- KDM4E (lysine demethylase 4E): biochemical pActivity 4.45
- GAA (alpha glucosidase): biochemical pActivity 6.3
- MAPT (microtubule associated protein tau): biochemical pActivity 4.6
- KMT2A (lysine methyltransferase 2A): biochemical pActivity 4.85
- SMN1 (survival of motor neuron 1, telomeric): biochemical pActivity 4.95
- NFKB1 (nuclear factor kappa B subunit 1): biochemical pActivity 4.99
- RELA (RELA proto-oncogene, NF-kB subunit): biochemical pActivity 4.99
- NFKB2 (nuclear factor kappa B subunit 2): biochemical pActivity 4.99

Compound: WAY-643105
